Organism: Homo sapiens
Source: Enrichr library GWAS Catalog 2025
Set type: genes mapped to variants associated with a trait
Resource: https://www.ebi.ac.uk/gwas

Genes (16):
BAMBI WWTR1 ERP44 MYCBP2 NPVF MUC21 INVS TGFBRAP1 ADRA1D FGF14 LZTS1 SFR1 LHFPL6 SCN2B MCM8 RUNX1

Gene set: PREECLAMPSIA
